Organism: Homo sapiens
Source: Human Phenotype Ontology gene annotations

Genes with this phenotype in their diseases (1):
- GDF5 (growth differentiation factor 5): acromesomelic dysplasia 2A (OMIM:200700)

Phenotype: Distal tibiofibular synostosis
Fusion of the distal (i.e.., located away from the trunk) part of the tibia and fibula.
Identifier: HP:6000650
Synonyms: Distal tibial and fibular fusion
Parent terms: is a Synostosis involving the fibula; is a Synostosis involving the tibia
